Organism: Rattus norvegicus
Source: Alliance of Genome Resources disease annotations
Further genes annotated only to more specific terms: 712
Evidence codes: IDA direct assay; IEA electronic annotation; IEP expression pattern; IMP mutant phenotype

Associated genes (144):
- Thbs2 (thrombospondin 2): marker, IEP PMID:20136391
- Arhgef7 (Rho guanine nucleotide exchange factor 7): implicated via orthology, IEA based on arhgef7b (Dre)
- Anxa1 (annexin A1): marker, IEP PMID:16034371
- Col4a2 (collagen type IV alpha 2 chain): implicated via orthology, IEA based on COL4A2 (Hsa)
- Col4a1 (collagen type IV alpha 1 chain): implicated via orthology, IEA based on COL4A1 (Hsa)
- Myo5c (myosin VC): implicated via orthology, IEA based on MYO4 (Sce)
- Apex1 (apurinic/apyrimidinic endodeoxyribonuclease 1): marker, IEP PMID:15344903
- Mt2 (metallothionein 2): marker, IEP PMID:16034371
- Ca2 (carbonic anhydrase 2): marker, IEP PMID:30307711
- Mmp1 (matrix metallopeptidase 1): implicated via orthology, IEA based on MMP1 (Hsa)
- Map3k5 (mitogen-activated protein kinase kinase kinase 5): marker, IEP PMID:30226536
- Serpina3m (serpin family A member 3M): implicated via orthology, IEA based on SERPINA3 (Hsa)
- Relb (RELB proto-oncogene, NF-kB subunit): implicated, IDA PMID:17250675
- Cd14 (CD14 molecule): marker, IEP PMID:19534684
- Glce (glucuronic acid epimerase): implicated via orthology, IEA based on GLCE (Hsa)
- Smo (smoothened, frizzled class receptor): implicated, IDA PMID:28149272
- Agtr1b (angiotensin II receptor, type 1b): implicated via orthology, IEA based on AGTR1 (Hsa)
- Tnc (tenascin C): marker, IEP PMID:19589197
- Casp12 (caspase 12): marker, IEP PMID:28544790
- Gdnf (glial cell derived neurotrophic factor): implicated, IMP PMID:21311297
- F2 (coagulation factor II, thrombin): marker via orthology, IEA based on F2 (Hsa)
- Atp6v1a (ATPase H+ transporting V1 subunit A): marker, IEP PMID:30307711
- Abcc8 (ATP binding cassette subfamily C member 8): implicated, IMP PMID:18854840; IMP PMID:24114458
- Shh (sonic hedgehog signaling molecule): marker, IEP PMID:23933201
- Il1rn (interleukin 1 receptor antagonist): implicated via orthology, IEA based on IL1RN (Hsa) | marker, IEP PMID:22707991
- Itgav (integrin subunit alpha V): implicated via orthology, IEA based on ITGAV (Hsa)
- Lmna (lamin A/C): implicated via orthology, IEA based on LMNA (Hsa)
- Shoc2 (SHOC2 leucine-rich repeat scaffold protein): marker, IEP PMID:34368865
- Hspb1 (heat shock protein family B (small) member 1): marker, IEP PMID:15472083
- Ntrk2 (neurotrophic receptor tyrosine kinase 2): implicated, IDA PMID:21193742
- Trem1 (triggering receptor expressed on myeloid cells 1): marker via orthology, IEA based on TREM1 (Hsa) | marker, IEP PMID:30910643
- Map3k7 (mitogen activated protein kinase kinase kinase 7): marker, IEP PMID:29273596
- F13a1 (coagulation factor XIII A1 chain): implicated via orthology, IEA based on F13A1 (Hsa)
- Cyp3a62 (cytochrome P450, family 3, subfamily a, polypeptide 62): implicated via orthology, IEA based on CYP3A4 (Hsa)
- Pkd1l1 (polycystin 1 like 1, transient receptor potential channel interacting): implicated via orthology, IEA based on PKD1L1 (Hsa)
- Pdcd10 (programmed cell death 10): marker, IEP PMID:32302649
- Hmox1 (heme oxygenase 1): implicated via orthology, IEA based on HMOX1 (Hsa) | marker, IEP PMID:19686725 | implicated, IMP PMID:16543643
- Pik3cb (phosphatidylinositol-4,5-bisphosphate 3-kinase, catalytic subunit beta): marker via orthology, IEA based on PIK3CB (Hsa)
- Cyp3a2 (cytochrome P450, family 3, subfamily a, polypeptide 2): implicated via orthology, IEA based on CYP3A4 (Hsa)
- Rela (RELA proto-oncogene, NF-kB subunit): implicated, IDA PMID:17250675
- Gsk3b (glycogen synthase kinase 3 beta): implicated, IDA PMID:27026509
- Yap1 (Yes1 associated transcriptional regulator): marker via orthology, IEA based on YAP1 (Hsa)
- Apoe (apolipoprotein E): implicated via orthology, IEA based on APOE (Hsa)
- Mir126a (microRNA 126a): implicated, IMP PMID:32160957
- Nrg1 (neuregulin 1): marker via orthology, IEA based on NRG1 (Hsa)
- Lcn2 (lipocalin 2): marker, IEP PMID:23416150
- Plat (plasminogen activator, tissue type): implicated, IDA PMID:12220690
- Map1lc3a (microtubule-associated protein 1 light chain 3 alpha): marker, IEP PMID:23884876
- Ptch1 (patched 1): marker, IEP PMID:23933201
- Gpx3 (glutathione peroxidase 3): marker via orthology, IEA based on GPX3 (Hsa)
- Ern1 (endoplasmic reticulum to nucleus signaling 1): implicated, IMP PMID:29169414 | marker, IEP PMID:30226536
- Bdnf (brain-derived neurotrophic factor): implicated via orthology, IEA based on BDNF (Hsa)
- Hbb-b1 (hemoglobin, beta adult major chain): marker, IEP PMID:21725744
- Tf (transferrin): marker, IEP PMID:16671451
- Cxcl1 (C-X-C motif chemokine ligand 1): marker, IEP PMID:20731855
- Dag1 (dystroglycan 1): marker, IEP PMID:25545558
- Mmp12 (matrix metallopeptidase 12): implicated, IDA PMID:12783419
- Nfkbia (NFKB inhibitor alpha): implicated, IDA PMID:20150961
- Flt1 (Fms related receptor tyrosine kinase 1): marker, IEP PMID:17888890
- Sqstm1 (sequestosome 1): marker, IEP PMID:23884876
- Serpina3n (serpin family A member 3N): implicated via orthology, IEA based on SERPINA3 (Hsa)
- Tnf (tumor necrosis factor): marker, IEP PMID:31376096; IEP PMID:19719951 | implicated via orthology, IEA based on TNF (Hsa)
- Serping1 (serpin family G member 1): implicated via orthology, IEA based on SERPING1 (Hsa)
- Serpina3l (serine (or cysteine) peptidase inhibitor, clade A, member 3L): implicated via orthology, IEA based on SERPINA3 (Hsa)
- Il6 (interleukin 6): implicated via orthology, IEA based on IL6 (Hsa) | marker, IEP PMID:31376096
- Ddit3 (DNA-damage inducible transcript 3): marker, IEP PMID:30226536
- Prkn (parkin RBR E3 ubiquitin protein ligase): marker, IEP PMID:28546552
- Serpina3a (serine (or cysteine) peptidase inhibitor, clade A, member 3A): implicated via orthology, IEA based on SERPINA3 (Hsa)
- Myo5a (myosin VA): implicated via orthology, IEA based on MYO4 (Sce)
- Cybb (cytochrome b-245 beta chain): marker, IEP PMID:12142572; IEP PMID:16671452
- Cxcr4 (C-X-C motif chemokine receptor 4): implicated, IMP PMID:24955809
- Hif1a (hypoxia inducible factor 1 subunit alpha): marker, IEP PMID:15703702
- Irf9 (interferon regulatory factor 9): implicated, IMP PMID:29480757
- Nfkb1 (nuclear factor kappa B subunit 1): implicated, IDA PMID:17250675
- C3 (complement C3): marker, IEP PMID:17114852; IEP PMID:26518242
- Mir140 (microRNA 140): implicated, IMP PMID:31376096
- Serpina3c (serine (or cysteine) proteinase inhibitor, clade A, member 3C): implicated via orthology, IEA based on SERPINA3 (Hsa)
- Nr1h3 (nuclear receptor subfamily 1, group H, member 3): implicated via orthology, IEA based on NR1H3 (Hsa)
- Sele (selectin E): implicated via orthology, IEA based on SELE (Hsa)
- Ptgs2 (prostaglandin-endoperoxide synthase 2): marker, IEP PMID:21385433
- Casp3 (caspase 3): marker, IEP PMID:28096675; IEP PMID:31376096
- Ppp1r1b (protein phosphatase 1, regulatory (inhibitor) subunit 1B): marker, IEP PMID:23543809
- Myo5b (myosin Vb): implicated via orthology, IEA based on MYO4 (Sce)
- Slc8b1 (solute carrier family 8 member B1): marker, IEP PMID:23564126
- Trpm4 (transient receptor potential cation channel, subfamily M, member 4): marker, IEP PMID:24114458
- Kcnj10 (potassium inwardly-rectifying channel, subfamily J, member 10): marker, IEP PMID:22420318
- Tlr4 (toll-like receptor 4): marker, IEP PMID:19719951
- Casp8 (caspase 8): marker, IEP PMID:28096675
- Mmp9 (matrix metallopeptidase 9): marker, IEP PMID:17410600
- Dcx (doublecortin): marker, IEP PMID:24144742
- Mir152 (microRNA 152): implicated, IDA PMID:31982825
- Adipoq (adiponectin, C1Q and collagen domain containing): marker via orthology, IEA based on ADIPOQ (Hsa)
- Grp (gastrin releasing peptide): marker via orthology, IEA based on GRP (Hsa)
- Epo (erythropoietin): implicated via orthology, IEA based on EPO (Hsa)
- Cfh (complement factor H): implicated via orthology, IEA based on CFH (Hsa)
- Htr1b (5-hydroxytryptamine receptor 1B): marker, IEP PMID:17542534
- Pdgfrb (platelet derived growth factor receptor beta): implicated, IMP PMID:29480757
- Bnip3l (BCL2 interacting protein 3 like): marker, IEP PMID:23771482
- Mmp1b (matrix metallopeptidase 1b (interstitial collagenase)): implicated via orthology, IEA based on MMP1 (Hsa)
- Ireb2 (iron responsive element binding protein 2): marker, IEP PMID:29386206
- Rad21 (RAD21 cohesin complex component): implicated, IMP PMID:36538854
- Tjp1 (tight junction protein 1): implicated, IDA PMID:18854840
- Bnip3 (BCL2 interacting protein 3): marker, IEP PMID:23850688
- F7 (coagulation factor VII): implicated via orthology, IEA based on F7 (Hsa)
- Ager (advanced glycosylation end product-specific receptor): marker, IEP PMID:24291745
- Il1b (interleukin 1 beta): marker, IEP PMID:31376096
- S100b (S100 calcium binding protein B): marker via orthology, IEA based on S100B (Hsa)
- Aqp4 (aquaporin 4): marker, IEP PMID:25545558; IEP PMID:33574749 | implicated, IMP PMID:33574749; IMP (Aqp4<em1Hrt>) PMID:33574749
- Tmbim6 (transmembrane BAX inhibitor motif containing 6): implicated, IDA PMID:30226536 | marker, IEP PMID:30226536
- Mtor (mechanistic target of rapamycin kinase): implicated, IMP PMID:24602288
- Csf3 (colony stimulating factor 3): implicated via orthology, IEA based on CSF3 (Hsa)
- Nfe2l2 (NFE2 like bZIP transcription factor 2): marker, IEP PMID:22304528
- Npy (neuropeptide Y): marker, IEP PMID:15068713
- Stat3 (signal transducer and activator of transcription 3): marker, IEP PMID:24517975
- Nqo1 (NAD(P)H quinone dehydrogenase 1): marker, IEP PMID:21259333; IEP PMID:29050310
- Agtr1a (angiotensin II receptor, type 1a): implicated via orthology, IEA based on AGTR1 (Hsa)
- Becn1 (beclin 1): marker, IEP PMID:22521819; IEP PMID:23884876
- Nfkb2 (nuclear factor kappa B subunit 2): implicated, IDA PMID:17250675
- Hspd1 (heat shock protein family D (Hsp60) member 1): marker, IEP PMID:14753490
- Gsn (gelsolin): marker, IEP PMID:25744577 | marker via orthology, IEA based on GSN (Hsa)
- Hcn1 (hyperpolarization-activated cyclic nucleotide-gated potassium channel 1): marker, IEP PMID:22378889
- Mmp2 (matrix metallopeptidase 2): implicated, IDA PMID:22475348
- Cyp3a9 (cytochrome P450, family 3, subfamily a, polypeptide 9): implicated via orthology, IEA based on CYP3A4 (Hsa)
- G6pd (glucose-6-phosphate dehydrogenase): implicated via orthology, IEA based on G6PD (Hsa)
- Ngb (neuroglobin): marker, IEP PMID:24281943
- Hp (haptoglobin): implicated via orthology, IEA based on HP (Hsa)
- Ccl20 (C-C motif chemokine ligand 20): marker, IEP PMID:17977275
- Nlk (nemo like kinase): marker, IEP PMID:23325309
- Mmp13 (matrix metallopeptidase 13): implicated, IDA PMID:16961140
- Erbb4 (erb-b2 receptor tyrosine kinase 4): marker via orthology, IEA based on ERBB4 (Hsa)
- Agt (angiotensinogen): implicated via orthology, IEA based on AGT (Hsa)
- Icam1 (intercellular adhesion molecule 1): marker, IEP PMID:20731855
- Mir23a (microRNA 23a): marker via orthology, IEA based on MIR23A (Hsa) | implicated, IMP PMID:33403590
- Tacr1 (tachykinin receptor 1): implicated, IMP PMID:17542534
- Slc24a1 (solute carrier family 24 member 1): marker, IEP PMID:23564126
- Casp9 (caspase 9): marker, IEP PMID:28096675
- Thbs1 (thrombospondin 1): marker, IEP PMID:20136391
- Gli1 (GLI family zinc finger 1): marker, IEP PMID:23933201
- Serpina3j (serine (or cysteine) peptidase inhibitor, clade A (alpha-1 antiproteinase, antitrypsin), member 3J): implicated via orthology, IEA based on SERPINA3 (Hsa)
- P2ry12 (purinergic receptor P2Y12): implicated via orthology, IEA based on P2RY12 (Hsa)
- Plau (plasminogen activator, urokinase): implicated, IMP PMID:21779364
- Esr1 (estrogen receptor 1): marker, IEP PMID:23465388
- Mt1a (metallothionein 1a): marker, IEP PMID:16034371
- Nos3 (nitric oxide synthase 3): implicated, IMP PMID:29203281 | marker, IEP PMID:11273938

Disease: cerebrovascular disease
An vascular disease that is characterized by dysfunction of the blood vessels supplying the brain.
Identifier: DOID:6713
Synonyms: brain vascular disorder; brain vascular disorders; cerebrovascular diseases; cerebrovascular disorder; cerebrovascular disorders; cerebrovascular insufficiencies
Parent terms: is a vascular disease; is a brain disease
Child terms with annotated genes: stroke (387); cerebral cavernous malformation (19); brain small vessel disease (24); basal ganglia cerebrovascular disease (1); periventricular leukomalacia (2); intracranial arterial disease (230); intracranial vasospasm (4); brain ischemia (579); carotid artery disease (145); brain infarction (275); intracranial embolism (1); central nervous system vasculitis (26); cerebrovascular benign neoplasm (1); vascular dementia (38); Intracranial Hemorrhages (1); Intracranial Embolism and Thrombosis (4)
